microRNA set: CTD-2349P21.10
Species: Homo sapiens
Database: miEAA, NPInter mature

microRNAs (1):
hsa-miR-340-5p
